GO term: positive regulation of cellular senescence
Species: Sus scrofa
Database: Gene Ontology annotations
Description: Any process that activates or increases the frequency, rate or extent of cellular senescence.
Identifier: GO:2000774
Parent terms: is a positive regulation of cellular process; is a regulation of cellular senescence
Regulates: positively regulates cellular senescence
Aspect: biological process
Evidence codes: IEA electronic annotation; IMP mutant phenotype; ISS sequence or structural similarity

Genes annotated directly (2):
- CGAS (cyclic GMP-AMP synthase): involved in, ISS
- STK11 (serine/threonine kinase 11): involved in, IMP (occurs in aortic endothelial cell) PMID:20203304

Genes annotated directly: involved in, IEA (4):
- EEF1E1 (eukaryotic translation elongation factor 1 epsilon 1)
- ARG2 (arginase 2)
- PAWR (pro-apoptotic WT1 regulator)
- YPEL3 (yippee like 3)
